# T47D

Organism: Homo sapiens
Source: Harmonizome dataset DepMap CRISPR Gene Dependency
Set type: cell line
Association: gene-cell line associations by sensitivity of cell line to gene knockdown
Measurement: relative cell proliferation

Genes (286):
TRPS1, MSX2, ESR1, KIAA0232, SPDEF, CYP21A2, IRX5, SIAH2, MORN4, OXSR1, STMND1, DYNLT2B, AKT1, FAM131A, HRG, CLPP, CLBA1, PHF19, PSMC3IP, ASH1L, GATA3, ZDHHC11, KAT6A, FOXA1, SLC16A3,
TFAP2C, CLPX, TTC23L, SARDH, SLC7A6, MAP1LC3A, MB21D2, KRT86, SRGAP3, HOXC5, SLC38A8, NEK1, C3, IFI27, GRHL2, CFAP410, RMND1, ABCA2, PREX1, DMAC1, IRX3, ATL3, ELOVL3, CLUH, EPHB3,
THEM4, NCOA6, BARX2, LRRC15, LHX3, ATAD1, PSD, STAG1, DVL3, THEM5, CEP170B, HAX1, TLCD3A, PRAMEF14, HMHB1, JPT2, MRPL1, TRIT1, OR9G1, TUT4, TRIM50, ATG9A, SMG9, DPY19L1, RFX5,
TBC1D12, RABEPK, GFRA4, CPN2, CIDEC, MTX1, ZBTB7B, ZBTB3, MTO1, CCT8L2, SPIRE2, UNC5C, SETD4, FAM168A, NUDT14, ELF5, FCRL3, METTL25B, CRY2, BRPF1, MTERF4, NABP2, DAZAP2, TPCN2, EFCAB11,
TFAP2A, AEBP1, ITPK1, PPP1R14D, ZNF707, ARID1B, SLC25A51, BCL6, GLIPR1L1, KDM6A, NPL, XPNPEP3, DRC12, C11orf86, GAPVD1, NDUFB2, ACP2, ATP10B, TSPOAP1, DNAJC30, GRSF1, RTN4IP1, HP1BP3, ADNP, A3GALT2,
NDUFV2, CFC1, RPS6KA1, RUBCN, CCDC117, NDUFA3, CEP43, METRNL, CLCF1, LIN54, AP1G1, POU6F1, ATXN7L3, CHCHD3, HECTD1, RPUSD3, OGA, ATF1, P2RX5, IL6R, CNIH4, FOXK1, FAM13C, NCOA1, SEMA4G,
OR1L6, SIX4, MRPL44, CDK5RAP1, LCN6, TIMMDC1, PEAR1, NDUFA1, CTSK, KLHL3, SNCG, TLX1, NDUFA5, NDUFA9, KDSR, SNURF, KLF7, ZNF397, MUC20, NDUFAF7, LYPD5, ACAD8, NR1H4, NDUFC1, XXYLT1,
NOA1, LIN28A, PCDHGB7, MRPL51, EHF, DBNL, CARS2, SLC22A14, KIF13A, CSDE1, TMEM120B, SPG7, MRPS18C, PET117, LGALS7B, APC, HSPA6, KIFC2, UBAP2L, CDCA3, WRAP53, NRN1L, EML5, PGLS, YME1L1,
DEF8, GOLGA2, GNG11, TRIP10, PTP4A2, ILRUN, KCTD16, KHDC1L, GPR68, PDSS1, ELAVL3, ELF2, BEGAIN, CSRNP2, FCN1, HADHB, MRM3, TFEC, TMEM14B, GADD45GIP1, DLD, SSX3, ITIH2, RP1, TSPAN5,
LAMC3, MTRFR, GPRIN2, MEAF6, HEXIM2, PAQR6, NDUFB11, TSPAN14, BAD, CYP2C19, NET1, POLL, GLT6D1, DPF3, RHOD, BAG5, NUDT8, MEN1, LCN15, IL15, GPRC5B, S100P, HNRNPA2B1, MFN1, TCF25,
SLC8B1, NDUFAF4, ADD1, MC1R, S100A12, CA5A, CDKN2AIP, CITED2, ANO8, FANCD2, BCL2L10, SSX5, FAM222B, CPNE1, KRT33A, MPV17L2, NDUFAF3, GABRP, MRPL48, IBA57, KRT83, FOXK2, EFEMP2, MRM2, KLHL2,
AHRR, GRIN2A, ARAF, H2BC26, RPIA, LHCGR, FOXRED1, TDP2, CS, MTRF1L, BIRC6

Link: https://depmap.org/portal/cell_line/ACH-000147
